# insulin metabolic process

Organism: Rattus norvegicus
Source: Gene Ontology annotations
Aspect: biological process
Evidence codes: IDA direct assay; IEA electronic annotation; IMP mutant phenotype; ISO sequence orthology

The chemical reactions and pathways involving insulin.

Genes annotated directly (5):
- Ern1 (endoplasmic reticulum to nucleus signaling 1): involved in, IEA; ISO
- Ide (insulin degrading enzyme): involved in, IEA; ISO
- Nlgn2 (neuroligin 2): involved in, IDA PMID:22528485
- Nucb2 (nucleobindin 2): involved in, IDA PMID:21828181
- Pax6 (paired box 6): involved in, IMP PMID:21069736

Genes annotated directly: acts upstream of or within, ISO (6):
Tcf7l2 Jagn1 Blvra Fosl2 Ier3ip1 Fam3c

Further genes annotated to more specific terms (12):
Ceacam1, Cela2a, Cpe, Ctsd, Ero1b, Hid1, Ins2, P4hb, Pcsk1, Pcsk2, Slc30a8, Yipf5

Identifier: GO:1901142
Synonyms: insulin metabolism
Parent terms: is a protein metabolic process
Child terms with annotated genes: insulin processing (9); insulin catabolic process (4)
